# Ramos-2G6-4C10

Organism: Homo sapiens
Source: Harmonizome dataset Sanger Dependency Map Cancer Cell Line Proteomics
Set type: cell line
Association: gene-cell line associations by differential expression of genes across cell lines
Measurement: protein expression by mass spectrometry

cell line derived from Burkitt's Lymphoma Tumour (Cell Model Passports, SIDM01247)

Higher abundance (100):
- ACADM (acyl-CoA dehydrogenase medium chain)
- ACYP2 (acylphosphatase 2)
- ADA (adenosine deaminase)
- AIP (AHR interacting HSP90 co-chaperone)
- APOC2 (apolipoprotein C2)
- ASNS (asparagine synthetase (glutamine-hydrolyzing))
- BPNT1 (3'(2'), 5'-bisphosphate nucleotidase 1)
- CCDC88C (coiled-coil and HOOK domain protein 88C)
- CD38 (CD38 molecule)
- CEP350 (centrosomal protein 350)
- CFAP47 (cilia and flagella associated protein 47)
- CHMP4B (charged multivesicular body protein 4B)
- COQ3 (coenzyme Q3, methyltransferase)
- CRMP1 (collapsin response mediator protein 1)
- CSK (C-terminal Src kinase)
- CUX1 (cut like homeobox 1)
- DBI (diazepam binding inhibitor, acyl-CoA binding protein)
- DCK (deoxycytidine kinase)
- DUT (deoxyuridine triphosphatase)
- ELF1 (E74 like ETS transcription factor 1)
- ENOPH1 (enolase-phosphatase 1)
- EPS15 (epidermal growth factor receptor pathway substrate 15)
- EZR (ezrin)
- FKBP5 (FKBP prolyl isomerase 5)
- GATM (glycine amidinotransferase)
- GEMIN2 (gem nuclear organelle associated protein 2)
- GGA2 (golgi associated, gamma adaptin ear containing, ARF binding protein 2)
- HPRT1 (hypoxanthine phosphoribosyltransferase 1)
- IAH1 (isoamyl acetate hydrolyzing esterase 1 (putative))
- IGHM (immunoglobulin heavy constant mu)
- IGHV4-34 (immunoglobulin heavy variable 4-34)
- IQSEC1 (IQ motif and Sec7 domain ArfGEF 1)
- ISG20 (interferon stimulated exonuclease gene 20)
- KCP (kielin cysteine rich BMP regulator)
- KDM1B (lysine demethylase 1B)
- LACTB (lactamase beta)
- LAP3 (leucine aminopeptidase 3)
- LIPH (lipase H)
- LRCH1 (leucine rich repeats and calponin homology domain containing 1)
- LSM4 (LSM4 homolog, U6 small nuclear RNA and mRNA degradation associated)
- MAP2K1 (mitogen-activated protein kinase kinase 1)
- MBD2 (methyl-CpG binding domain protein 2)
- MDP1 (magnesium dependent phosphatase 1)
- MED24 (mediator complex subunit 24)
- MROH2B (maestro heat like repeat family member 2B)
- MRPS6 (mitochondrial ribosomal protein S6)
- MYO1E (myosin IE)
- NAA10 (N-alpha-acetyltransferase 10, NatA catalytic subunit)
- NADSYN1 (NAD synthetase 1)
- NCAPH (non-SMC condensin I complex subunit H)
- NTF3 (neurotrophin 3)
- OGFR (opioid growth factor receptor)
- OSTF1 (osteoclast stimulating factor 1)
- PDLIM3 (PDZ and LIM domain 3)
- PKHD1 (PKHD1 ciliary IPT domain containing fibrocystin/polyductin)
- POLE4 (DNA polymerase epsilon 4, accessory subunit)
- PPP1R2 (protein phosphatase 1 regulatory inhibitor subunit 2)
- PPP5C (protein phosphatase 5 catalytic subunit)
- PRKAR2B (protein kinase cAMP-dependent type II regulatory subunit beta)
- PSAT1 (phosphoserine aminotransferase 1)
- PSMB10 (proteasome 20S subunit beta 10)
- PSMB8 (proteasome 20S subunit beta 8)
- PSMB9 (proteasome 20S subunit beta 9)
- PSME1 (proteasome activator subunit 1)
- PSME2 (proteasome activator subunit 2)
- PVR (PVR cell adhesion molecule)
- RAI1 (retinoic acid induced 1)
- RAP1A (RAP1A, member of RAS oncogene family)
- RASAL1 (RAS protein activator like 1)
- REL (REL proto-oncogene, NF-kB subunit)
- RFTN1 (raftlin, lipid raft linker 1)
- RHOA (ras homolog family member A)
- RNASEH2A (ribonuclease H2 subunit A)
- RNASEH2B (ribonuclease H2 subunit B)
- RNASEH2C (ribonuclease H2 subunit C)
- RPIA (ribose 5-phosphate isomerase A)
- RRM2 (ribonucleotide reductase regulatory subunit M2)
- SASS6 (SAS-6 centriolar assembly protein)
- SEMA4A (semaphorin 4A)
- SERF2 (small EDRK-rich factor 2)
- SH3GLB2 (SH3 domain containing GRB2 like, endophilin B2)
- SHROOM3 (shroom family member 3)
- SLC1A4 (solute carrier family 1 member 4)
- SMC4 (structural maintenance of chromosomes 4)
- SNAP25 (synaptosome associated protein 25)
- SNU13 (small nuclear ribonucleoprotein 13)
- SORL1 (sortilin related receptor 1)
- ST14 (ST14 transmembrane serine protease matriptase)
- STK4 (serine/threonine kinase 4)
- STXBP6 (syntaxin binding protein 6)
- SUGT1 (SGT1 assembly cochaperone of MIS12 kinetochore complex)
- SWAP70 (switching B cell complex subunit SWAP70)
- TBC1D4 (TBC1 domain family member 4)
- TBC1D5 (TBC1 domain family member 5)
- TERF2IP (TERF2 interacting protein)
- TPD52 (tumor protein D52)
- UBR5 (ubiquitin protein ligase E3 component n-recognin 5)
- UGP2 (UDP-glucose pyrophosphorylase 2)
- YWHAB (tyrosine 3-monooxygenase/tryptophan 5-monooxygenase activation protein beta)
- ZNF703 (zinc finger protein 703)

Lower abundance (98):
- ABAT (4-aminobutyrate aminotransferase)
- ABHD10 (abhydrolase domain containing 10, depalmitoylase)
- ACADVL (acyl-CoA dehydrogenase very long chain)
- AGBL5 (AGBL carboxypeptidase 5)
- AGK (acylglycerol kinase)
- AP2A2 (adaptor related protein complex 2 subunit alpha 2)
- ARL1 (ARF like GTPase 1)
- ATF4 (activating transcription factor 4)
- ATP2C1 (ATPase secretory pathway Ca2+ transporting 1)
- AURKA (aurora kinase A)
- BAD (BCL2 associated agonist of cell death)
- BCAS3 (BCAS3 microtubule associated cell migration factor)
- C19orf25 (chromosome 19 open reading frame 25)
- CD59 (CD59 molecule (CD59 blood group))
- CDA (cytidine deaminase)
- CLCC1 (chloride channel CLIC like 1)
- CNNM4 (cyclin and CBS domain divalent metal cation transport mediator 4)
- COBLL1 (cordon-bleu WH2 repeat protein like 1)
- COPRS (coordinator of PRMT5 and differentiation stimulator)
- COXFA4 (cytochrome c oxidase associated subunit FA4)
- CTTN (cortactin)
- EARS2 (glutamyl-tRNA synthetase 2, mitochondrial)
- ERGIC2 (ERGIC and golgi 2)
- EVA1A (eva-1 homolog A, regulator of programmed cell death)
- FAM20B (FAM20B glycosaminoglycan xylosylkinase)
- FAM76A (family with sequence similarity 76 member A)
- FCF1 (FCF1 rRNA-processing protein)
- FNDC3B (fibronectin type III domain containing 3B)
- FTH1 (ferritin heavy chain 1)
- HABP4 (hyaluronan binding protein 4)
- HACD3 (3-hydroxyacyl-CoA dehydratase 3)
- HEXA (hexosaminidase subunit alpha)
- HIBCH (3-hydroxyisobutyryl-CoA hydrolase)
- HSD17B4 (hydroxysteroid 17-beta dehydrogenase 4)
- HSDL2 (hydroxysteroid dehydrogenase like 2)
- HSPB1 (heat shock protein family B (small) member 1)
- ISCA1 (iron-sulfur cluster assembly 1)
- ISY1 (ISY1 spliceosome associated protein)
- JAGN1 (jagunal vesicle mediated transporter 1)
- LAS1L (LAS1 like ribosome biogenesis factor)
- LGALS1 (galectin 1)
- LOC105376613 (uncharacterized LOC105376613)
- LPCAT4 (lysophosphatidylcholine acyltransferase 4)
- MED9 (mediator complex subunit 9)
- MET (MET proto-oncogene, receptor tyrosine kinase)
- MRPL38 (mitochondrial ribosomal protein L38)
- MRPL9 (mitochondrial ribosomal protein L9)
- MT-ATP8 (mitochondrially encoded ATP synthase 8)
- MTFR1 (mitochondrial fission regulator 1)
- MX2 (MX dynamin like GTPase 2)
- NDUFA9 (NADH:ubiquinone oxidoreductase subunit A9)
- NDUFB3 (NADH:ubiquinone oxidoreductase subunit B3)
- NFX1 (nuclear transcription factor, X-box binding 1)
- NUBPL (NUBP iron-sulfur cluster assembly factor, mitochondrial)
- OVCA2 (OVCA2 serine hydrolase domain containing)
- PALLD (palladin, cytoskeletal associated protein)
- PCYOX1 (prenylcysteine oxidase 1)
- PCYT1A (phosphate cytidylyltransferase 1A, choline)
- PEPD (peptidase D)
- PFN2 (profilin 2)
- PHF14 (PHD finger protein 14)
- PIGK (phosphatidylinositol glycan anchor biosynthesis class K)
- PLBD2 (phospholipase B domain containing 2)
- POLB (DNA polymerase beta)
- PRMT2IP (PRMT2 interacting protein)
- PSMB5 (proteasome 20S subunit beta 5)
- R3HCC1 (R3H domain and coiled-coil containing 1)
- RALB (RAS like proto-oncogene B)
- RBM19 (RNA binding motif protein 19)
- RCN1 (reticulocalbin 1)
- RHOT2 (ras homolog family member T2)
- RPF1 (ribosome production factor 1 homolog)
- RRAS (RAS related)
- S100A6 (S100 calcium binding protein A6)
- SAMD4B (sterile alpha motif domain containing 4B)
- SERPINH1 (serpin family H member 1)
- SIAE (sialic acid acetylesterase)
- SLC38A2 (solute carrier family 38 member 2)
- SNUPN (snurportin 1)
- SOX21 (SRY-box transcription factor 21)
- SPINT1 (serine peptidase inhibitor, Kunitz type 1)
- SPRYD7 (SPRY domain containing 7)
- STX3 (syntaxin 3)
- STX8 (syntaxin 8)
- SYNJ2BP (synaptojanin 2 binding protein)
- TMEM245 (transmembrane protein 245)
- TMEM87A (transmembrane protein 87A)
- TOLLIP (toll interacting protein)
- TRIOBP (TRIO and F-actin binding protein)
- TTI1 (TELO2 interacting protein 1)
- TYSND1 (trypsin like peroxisomal matrix peptidase 1)
- UFSP2 (UFM1 specific peptidase 2)
- UHRF2 (ubiquitin like with PHD and ring finger domains 2)
- WDFY1 (WD repeat and FYVE domain containing 1)
- YARS2 (tyrosyl-tRNA synthetase 2)
- YTHDC1 (YTH N6-methyladenosine RNA binding protein C1)
- ZKSCAN1 (zinc finger with KRAB and SCAN domains 1)
- ZNF579 (zinc finger protein 579)

Link: https://cellmodelpassports.sanger.ac.uk/passports/SIDM01247
